Organism: Rattus norvegicus
Source: miRDB v6.0
Method: targets predicted by MirTarget, scored from 50 to 100; a score above 80 is most likely real

Predicted targets, score 80 to 90 (95):
- Acot2 (acyl-CoA thioesterase 2)
- Acsl3 (acyl-CoA synthetase long-chain family member 3)
- Adm (adrenomedullin)
- Agtr1b (angiotensin II receptor, type 1b)
- Ahsg (alpha-2-HS-glycoprotein)
- Arl4a (ARF like GTPase 4A)
- Atg14 (autophagy related 14)
- Atl2 (atlastin GTPase 2)
- Azin1 (antizyme inhibitor 1)
- Bcl11b (BCL11 transcription factor B)
- Ccdc62 (coiled-coil domain containing 62)
- Ccnb1ip1 (cyclin B1 interacting protein 1)
- Ccnjl (cyclin J-like)
- Cfap161 (cilia and flagella associated protein 161)
- Chm (CHM Rab escort protein)
- Clcf1 (cardiotrophin-like cytokine factor 1)
- Cnot6l (CCR4-NOT transcription complex, subunit 6-like)
- Col16a1 (collagen type XVI alpha 1 chain)
- Col5a2 (collagen type V alpha 2 chain)
- Crot (carnitine O-octanoyltransferase)
- Cstf2 (cleavage stimulation factor subunit 2)
- Cul4b (cullin 4B)
- Dcx (doublecortin)
- Dhx33 (DEAH-box helicase 33)
- Disp2 (dispatched RND transporter family member 2)
- Duoxa1 (dual oxidase maturation factor 1)
- E4f1 (E4F transcription factor 1)
- Egr4 (early growth response 4)
- Ets1 (ETS proto-oncogene 1, transcription factor)
- Foxc2 (forkhead box C2)
- Foxn3 (forkhead box N3)
- Fuca2 (alpha-L-fucosidase 2)
- G3bp1 (G3BP stress granule assembly factor 1)
- Golph3 (golgi phosphoprotein 3)
- Gria3 (glutamate ionotropic receptor AMPA type subunit 3)
- Hace1 (HECT domain and ankyrin repeat containing, E3 ubiquitin protein ligase 1)
- Hoxc4 (homeo box C4)
- Hsf2 (heat shock transcription factor 2)
- Ints2 (integrator complex subunit 2)
- Kctd9 (potassium channel tetramerization domain containing 9)
- Kdf1 (keratinocyte differentiation factor 1)
- Khdrbs3 (KH RNA binding domain containing, signal transduction associated 3)
- Lep (leptin)
- Lhcgr (luteinizing hormone/choriogonadotropin receptor)
- Lrp12 (LDL receptor related protein 12)
- Lrrcc1 (leucine rich repeat and coiled-coil centrosomal protein 1)
- Mecom (MDS1 and EVI1 complex locus)
- Neurod1 (neuronal differentiation 1)
- Nfs1 (NFS1 cysteine desulfurase)
- Nhlh2 (nescient helix loop helix 2)
- Nlgn1 (neuroligin 1)
- Nox1 (NADPH oxidase 1)
- Otulin (OTU deubiquitinase with linear linkage specificity)
- P2ry1 (purinergic receptor P2Y1)
- Pank3 (pantothenate kinase 3)
- Pcdh9 (protocadherin 9)
- Phtf2 (putative homeodomain transcription factor 2)
- Pla2r1 (phospholipase A2 receptor 1)
- Plekhb2 (pleckstrin homology domain containing B2)
- Plekhf2 (pleckstrin homology and FYVE domain containing 2)
- Ptgr2 (prostaglandin reductase 2)
- Rab1a (RAB1A, member RAS oncogene family)
- Ralgapb (Ral GTPase activating protein non-catalytic subunit beta)
- Ralgds (ral guanine nucleotide dissociation stimulator)
- Rock2 (Rho-associated coiled-coil containing protein kinase 2)
- Scaf11 (SR-related CTD-associated factor 11)
- Sdr16c5 (short chain dehydrogenase/reductase family 16C, member 5)
- Sema4c (semaphorin 4C)
- Sf1 (splicing factor 1)
- Sh3bgrl (SH3 domain binding glutamate rich protein like)
- Slc16a1 (solute carrier family 16 member 1)
- Slc25a32 (solute carrier family 25 member 32)
- Slc26a7 (solute carrier family 26 member 7)
- Slc39a10 (solute carrier family 39 member 10)
- Son (SON DNA and RNA binding protein)
- Sorbs2 (sorbin and SH3 domain containing 2)
- Srebf2 (sterol regulatory element binding transcription factor 2)
- Srsf11 (serine and arginine rich splicing factor 11)
- Sult1c2 (sulfotransferase family 1C member 2)
- Tfcp2 (transcription factor CP2)
- Tle1 (TLE family member 1, transcriptional corepressor)
- Tlnrd1 (talin rod domain containing 1)
- Tmem135 (transmembrane protein 135)
- Trappc6b (trafficking protein particle complex subunit 6B)
- Trmt10c (tRNA methyltransferase 10C, mitochondrial RNase P subunit)
- Tshz3 (teashirt zinc finger homeobox 3)
- Tspan33 (tetraspanin 33)
- Uck1 (uridine-cytidine kinase 1)
- Ugcg (UDP-glucose ceramide glucosyltransferase)
- Usp3 (ubiquitin specific peptidase 3)
- Vps4b (vacuolar protein sorting 4 homolog B)
- Wdr44 (WD repeat domain 44)
- Wnk1 (WNK lysine deficient protein kinase 1)
- Zbtb11 (zinc finger and BTB domain containing 11)
- Zfand5 (zinc finger AN1-type containing 5)

Predicted targets, score 90 to 100 (62):
2510039O18Rikl, Ash1l, Atmin, Atp6v1a, Bbs10, Bclaf3, Cables1, Camkk2, Ccnt2, Cep83, Cep97, Chrnb1, Cmtr2, Crebzf, Cxxc5, Dnajb9, Efr3a, Eif1ax, Eif1b, Elf2, Foxc1, Gls, Grk2, Heatr5b, Heca,
Hmgb1-ps33, Irak3, Jade1, Jmjd1c, Klf10, Klhl9, Lrrn1, Mdfic, Nck2, Nek1, Nexmif, Pcdhb20, Pdcl3, Pik3cb, Ppp2cb, Pum2, Rapgef2, Rfx7, Rnf8, Scn8a, Septin7, Slc66a3, Slit1, Sox14, Sox7,
Srsf7, Strn3, Taf11, Tcea1, Tm2d1, Tnks, Tox, Tsen34, Ube2d1, Zbtb1, Zdhhc17, Zfp292

Transcript models since retired from RefSeq, score 80 or more (1):
NM_001014221

microRNA: rno-miR-3065-5p
